Tissue resident memory T(TRM) cell, Ectocervix
Homo sapiens, CellMarker 2.0

Papers: Distinct populations of antigen-specific tissue-resident CD8+ T cells in human cervix mucosa. JCI insight 2021 (PMID 34156975)
Tissue: Ectocervix
Condition: normal

Marker genes (9):
- CCR7 (C-C motif chemokine receptor 7): experiment (PMID 34156975)
- CD69 (CD69 molecule): experiment (PMID 34156975)
- ITGA1 (integrin subunit alpha 1): reported as CD49a; experiment (PMID 34156975)
- ITGAE (integrin subunit alpha E): reported as CD103; experiment (PMID 34156975)
- ITGAL (integrin subunit alpha L): reported as LFA-1; experiment (PMID 34156975)
- ITGB1 (integrin subunit beta 1): experiment (PMID 34156975)
- ITGB2 (integrin subunit beta 2): experiment (PMID 34156975)
- ITGB7 (integrin subunit beta 7): experiment (PMID 34156975)
- S1PR1 (sphingosine-1-phosphate receptor 1): experiment (PMID 34156975)
